regulation of G protein-coupled receptor signaling pathway
Candida tropicalis MYA-3404, Gene Ontology annotations

Any process that modulates the frequency, rate or extent of G protein-coupled receptor signaling pathway.

Identifier: GO:0008277
Synonyms: regulation of G protein coupled receptor protein signaling pathway; regulation of G protein coupled receptor protein signalling pathway; regulation of G-protein coupled receptor protein signaling pathway; regulation of G-protein coupled receptor protein signalling pathway; regulation of G-protein-coupled receptor protein signalling pathway; regulation of GPCR protein signaling pathway
Parent terms: is a regulation of signal transduction
Regulates: regulates G protein-coupled receptor signaling pathway
Child terms with annotated genes: negative regulation of G protein-coupled receptor signaling pathway (5)
Aspect: biological process
Evidence codes: IEA electronic annotation

Genes annotated directly (1):
- SST2 (GTPase-activating protein): acts upstream of or within, IEA

Further genes annotated to more specific terms (4):
RGS2 CTRG_03429 CTRG_00849 RAX1
